# Lower Extremity Deformities, Congenital

Organism: Rattus norvegicus
Source: Rat Genome Database disease ontology annotations
Further genes annotated only to more specific terms: 391
Evidence codes: ISO sequence orthology

Congenital structural abnormalities of the LOWER EXTREMITY.

Genes annotated directly (2):
- Pcsk5 (proprotein convertase subtilisin/kexin type 5): ISO from CTD PMID:18519639
- Hoxd10 (homeo box D10): ISO from CTD PMID:9409668

Identifier: DOID:9007794
Synonyms: Lower Limb Deformities, Congenital
Parent terms: is a Congenital Limb Deformities
Child terms with annotated genes: popliteal pterygium syndrome (3); Holt-Oram syndrome (3); Keipert syndrome (1); Congenital Foot Deformities (386); Osteofibrous Dysplasia (1)
